PMC7997983-42003 2021 1932 MOESM6 ESM.xlsx-DM P10-Symbol DMPK
Homo sapiens, Enrichr library Rummagene kinases

Study: PMC7997983
Set type: gene sets mined from supplementary tables of open-access papers
Resource: https://rummagene.com/

Genes (324):
ABCB6, ABHD11, ACE, ACOT6, ACOX2, ADAMTS14, ADAMTS18, ADGRA1, AGFG2, AIFM1, ALDH7A1, ALG1, ALG1L2, ALK, ANK1, ANKIB1, ANO8, AP1AR, AP1M1, APBB2, APC2, ARF1, ARFRP1, ARHGAP32, ARMCX4,
ARPC1A, ARRDC1, ASAP3, ATXN10, B4GALNT2, BCL9L, BRAP, BSN, BTRC, CACNA1I, CAMTA1, CAPN13, CBLB, CD163, CDAN1, CDC25B, CDKL1, CDT1, CEBPZ, CELSR3, CEP43, CEP85, CERK, CHD4, CHD7,
CHURC1-FNTB, CLDND2, CLEC1A, COL7A1, CPT1B, CRHBP, CSK, CTAGE1, CTAGE15, CTAGE4, CTAGE6, CTAGE8, CTAGE9, CTSB, CTTNBP2, CYB5R1, CYC1, DCAF8, DDX42, DDX60, DENND4C, DERA, DGAT1, DGKQ, DGLUCY,
DNAAF8, DNAAF9, DNAH1, DNAJC11, DRC7, DUSP8, DVL3, DYNC2H1, DYRK3, ECE2, ECPAS, ECT2, EEF1D, EGFL6, EGFR, EIF3A, EIF4G2, EP400, EPB41, EPB41L2, EPB41L5, F13A1, FAM170A, FAT1, FBXO38,
FBXW10, FBXW10B, FCGBP, FER1L5, FLT4, FNTB, FYN, GART, GEN1, GGT1, GGT2P, GGT3P, GGTLC1, GGTLC2, GGTLC3, GLB1L2, GLB1L3, GNA13, GNL3, GNS, GPR37L1, GRID1, GTF3C1, GTPBP3, GTPBP8,
GUCY2F, HACE1, HCN2, HCN3, HDAC8, HENMT1, HMGCS2, HNRNPK, HNRNPU, HSP90AB1, HSP90AB3P, IL1R2, ITGB4, ITPRIP, ITSN2, JMJD7, JMJD7-PLA2G4B, JPT1, KCNH5, KCNQ1, KIF21B, KIFC3, KLHL14, KMT5B, KRABD3,
KREMEN1, KRT74, LARP4, LATS2, LCMT1, LDLR, LMAN2L, LRP1B, LRP2, LRRC71, LTBP2, MAGEL2, MAP2K3, MAP2K6, MAPKBP1, MAST1, MAU2, MBLAC2, MCM2, MCM3AP, MCM4, MCTP2, MECR, MED12, METTL25B,
MIA2, MMS22L, MRPS9, MRS2, MTCL3, MUC17, MYCBP2, MYO1F, MYO7B, NAALADL1, NABP2, NBEA, NCSTN, NDUFA11, NECTIN1, NELL1, NEUROG2, NLGN3, NLRP1, NLRP12, NLRP2, NLRP7, NMNAT3, NOP53, NOTCH1,
NOTCH2, NUP210L, OBSCN, OCRL, PABPC1, PABPC3, PADI4, PALD1, PAQR6, PARP9, PCCA, PCDH7, PCK2, PDE11A, PDE3B, PDLIM2, PDZRN4, PEG3, PICK1, PIK3CD, PKD1L3, PKHD1, PKN1, PLA2G4B, PLCH1,
PLXNC1, PREX1, PRKCG, PRSS23, PTBP1, PTER, PTK7, PTPRD, PTPRR, RALGAPA2, RBL1, RETREG3, RGS9, RHPN1, ROBO3, ROS1, RPS6KA1, RPS6KA3, RPUSD2, RRP36, RYR2, SAMTOR, SARS2, SBF1, SCNN1A,
SEMA3B, SEPTIN7, SETDB2, SF3B1, SFXN4, SHPRH, SHROOM4, SI, SLC16A3, SLC25A37, SLC2A8, SLC39A10, SLC67A1, SLC6A5, SLC7A5, SLIT1, SMC1B, SMPD3, SOX13, SPATA18, SPEG, SPTLC1, SPTLC3, SREBF1, SRGAP1,
SRGAP2, ST13, ST13P4, ST13P5, STAT3, STK11, STK32B, SUSD1, SYNJ2, SYTL2, TBX2, TDRD9, TESK1, THBS2, TIPIN, TMED8, TMEM120A, TMEM131L, TMEM260, TOGARAM1, TOLLIP, TOPBP1, TTC7B, TTLL10, TUBGCP5,
TUT4, UAP1L1, UBQLN4, UBR2, USH1G, USP19, USP25, VIT, VPS41, VSIG10, WDR62, WDR72, WWC2, ZC3HC1, ZFYVE1, ZNF267, ZNF486, ZNF506, ZNF679, ZNF722, ZNF735, ZNF804A, ZSWIM4, ZYG11A
